Neonatal epiphyseal stippling
Homo sapiens, Human Phenotype Ontology gene annotations

The presence of abnormal punctate (speckled, dot-like) calcifications in one or more epiphyses during the neonatal period.

Identifier: HP:0005756
Synonyms: Epiphyseal stippling in neonates; Speckled calcifications in bone end parts in neonates
Parent terms: is a Epiphyseal stippling

Genes with this phenotype in their diseases (2):
- EBP (EBP cholestenol delta-isomerase): X-linked dominant chondrodysplasia punctata (ORPHA:35173, occasional)
- PRKAR1A (protein kinase cAMP-dependent type I regulatory subunit alpha): Acrodysostosis 1 with or without hormone resistance (OMIM:101800)
